Organism: Mus musculus
Source: Mouse Genome Informatics, Mammalian Phenotype annotations of single-gene genotypes

Genes whose perturbation gives this phenotype (1):
- Umod (uromodulin): Umod<tm1Xrw>/Umod<tm1Xrw> PMID:20591941

Phenotype: decreased urine citrate level
less than the normal urinary amount of citrate, 2-hydroxy-1,2,3-propanetricarboyxlate, an important intermediate in the tricarboxylic acid cycle
Identifier: MP:0030779
Synonyms: decreased urine citrate concentration; hypocitraturia; reduced urine citrate level
Parent terms: is a abnormal urine citrate level
